Organism: Homo sapiens
Source: GTRD 20.06 (part 1 of 3)
Method: at least one ChIP-seq meta-cluster of the factor in the promoter, -1000 to +100 bp from the transcription start site

Bound genes (7721):
A2M-AS1, A2ML1, AAAS, AAMDC, AAR2, AARS2, AARSD1, AASDH, AASDHPPT, AASS, AATF, ABCA11P, ABCA17P, ABCA3, ABCA4, ABCA5, ABCA7, ABCB10, ABCB9, ABCC10, ABCC2, ABCC3, ABCC5-AS1, ABCC8, ABCD3,
ABCD4, ABCF2, ABCF3, ABCG1, ABCG4, ABHD11, ABHD12, ABHD14A, ABHD16A, ABHD17C, ABHD18, ABHD2, ABHD4, ABHD6, ABI2, ABITRAM, ABL1, ABLIM2, ABLIM3, ABR, ABRACL, ABRAXAS1, AC000035.1, AC002128.1, AC002310.4,
AC004160.1, AC004233.2, AC004241.2, AC004471.1, AC004522.3, AC004637.1, AC004706.1, AC004908.2, AC005256.1, AC005306.1, AC005323.1, AC005329.2, AC005332.4, AC005355.1, AC005392.1, AC005393.1, AC005523.1, AC005540.1, AC005696.1, AC005759.1, AC005837.4, AC005972.1, AC005972.3, AC006058.3, AC006116.9,
AC006435.1, AC006449.2, AC006483.2, AC007563.2, AC007663.3, AC007728.3, AC008403.3, AC008438.2, AC008572.1, AC008667.3, AC008667.4, AC008686.1, AC008750.5, AC008897.2, AC009053.2, AC009093.4, AC009126.1, AC009495.3, AC009509.2, AC009511.2, AC009522.1, AC009961.1, AC010198.1, AC010205.1, AC010223.1,
AC010319.3, AC010327.5, AC010335.1, AC010547.2, AC010632.1, AC010761.2, AC010761.5, AC010969.1, AC010997.3, AC011445.2, AC011450.1, AC011466.1, AC011474.2, AC011481.1, AC011518.1, AC011815.1, AC012307.1, AC012368.1, AC012409.1, AC012508.2, AC013356.2, AC013480.1, AC013565.3, AC015795.1, AC016027.1,
AC016526.4, AC018358.1, AC018653.1, AC018653.3, AC018761.2, AC018809.2, AC019193.3, AC020910.5, AC020931.1, AC021016.3, AC021549.1, AC022007.1, AC022098.2, AC022146.2, AC022395.1, AC022509.3, AC022613.2, AC022916.1, AC023034.2, AC023509.3, AC025287.3, AC025370.1, AC025437.3, AC025752.1, AC025754.1,
AC026191.1, AC026401.1, AC026401.2, AC026803.2, AC027031.2, AC027088.2, AC027682.4, AC034102.3, AC034102.6, AC036222.1, AC044839.2, AC044849.1, AC048341.2, AC055811.3, AC064801.1, AC064836.2, AC068025.1, AC068205.1, AC068205.2, AC068234.3, AC068418.1, AC068675.1, AC068724.1, AC069209.1, AC069213.1,
AC069234.4, AC073050.1, AC073263.2, AC073314.1, AC073508.3, AC073530.1, AC073657.1, AC073896.4, AC073957.1, AC074032.1, AC078802.1, AC078850.2, AC078909.1, AC079305.1, AC079610.1, AC080013.5, AC080129.1, AC083843.2, AC083880.1, AC084018.2, AC084211.1, AC087239.1, AC087392.5, AC087521.3, AC090023.2,
AC090164.2, AC090360.1, AC090607.5, AC090630.1, AC090826.2, AC091045.1, AC091212.1, AC091588.2, AC091965.1, AC092265.1, AC092295.1, AC092468.1, AC092608.1, AC092634.4, AC092807.3, AC093227.1, AC093424.1, AC093458.1, AC093503.1, AC093512.1, AC093702.1, AC096920.1, AC098850.2, AC099518.6, AC099524.1,
AC100778.3, AC100788.1, AC100835.1, AC103591.3, AC103724.3, AC103925.1, AC104532.2, AC104564.2, AC105935.1, AC106028.2, AC106739.1, AC106864.1, AC107373.2, AC108134.3, AC109597.2, AC110769.2, AC113398.2, AC114489.1, AC114803.1, AC114956.1, AC114956.3, AC115102.1, AC116025.2, AC116036.2, AC118553.1,
AC118754.2, AC121338.2, AC121761.2, AC124067.1, AC126696.1, AC127002.2, AC127024.2, AC127024.3, AC128709.1, AC131235.3, AC133550.3, AC133552.5, AC134043.2, AC135050.5, AC137579.1, AC137590.2, AC137834.2, AC138466.1, AC138932.5, AC139149.1, AC139887.1, AC142472.1, AC145285.3, AC233992.3, AC239800.2,
AC243547.2, AC243585.2, AC243773.2, AC243965.2, AC245014.1, AC254629.1, AC254633.1, ACACA, ACAD8, ACADVL, ACAP3, ACAT1, ACBD4, ACBD7, ACCS, ACD, ACER3, ACIN1, ACLY, ACO2, ACOT1, ACOT11, ACOT13, ACOT7, ACOT9,
ACOX2, ACP2, ACP6, ACSL3, ACSL6, ACSS2, ACTA2-AS1, ACTB, ACTG1, ACTG1P25, ACTL6B, ACTN1, ACTN4, ACTR1A, ACTR3, ACTR6, ACVR1, ACYP2, ADAM10, ADAM11, ADAM15, ADAM22, ADAM28, ADAM9, ADAMTS1,
ADAMTS10, ADAMTS15, ADAMTS20, ADAMTS3, ADAMTS7P4, ADAMTSL4, ADAMTSL5, ADAP2, ADAR, ADARB2-AS1, ADAT2, ADCK1, ADCY3, ADCY9, ADD3, ADD3-AS1, ADGB, ADGB-DT, ADGRA1, ADGRB2, ADGRD1, ADGRE5, ADGRF3, ADGRF5, ADGRG1,
ADGRG6, ADGRL1, ADGRV1, ADIPOR1, ADIPOR2, ADISSP, ADK, ADNP, ADO, ADORA1, ADORA2B, ADORA3, ADPGK, ADPGK-AS1, ADPRHL1, ADPRS, ADRA1A, ADRA2A, ADRM1, ADSL, ADSS2, AF106564.1, AF131215.7, AFF1, AFF4,
AFF4-DT, AFG3L2, AFMID, AGAP2, AGAP3, AGFG2, AGK, AGK-DT, AGL, AGO1, AGPAT1, AGPAT3, AGPAT5, AGPS, AGTPBP1, AHCTF1, AHCY, AHCYL1, AHCYL2, AHNAK2, AIDA, AIMP1, AIMP2, AIRIM, AJ003147.1,
AJUBA, AK2, AK6, AKAP1, AKAP10, AKAP12, AKAP13, AKAP19, AKAP3, AKAP8L, AKIP1, AKIRIN1, AKNA, AKR1A1, AKR7A2, AKT1, AKT2, AKT3, AKTIP, AL008721.2, AL020997.2, AL021878.2, AL022313.2, AL022328.1, AL022724.2,
AL031432.3, AL031665.2, AL031668.1, AL031716.1, AL033381.2, AL034428.1, AL034548.1, AL035427.1, AL035701.1, AL049629.1, AL049648.1, AL049651.2, AL049794.2, AL109614.1, AL109945.1, AL109976.1, AL118558.3, AL121583.1, AL121890.5, AL132796.2, AL132801.1, AL132857.1, AL133232.1, AL133299.1, AL133346.1,
AL133481.1, AL136298.1, AL136301.1, AL137026.1, AL137856.1, AL138762.1, AL138767.1, AL139035.1, AL139130.1, AL139246.4, AL139412.1, AL157392.3, AL157400.5, AL157904.1, AL158055.1, AL161638.1, AL161640.1, AL161729.2, AL161756.1, AL161937.1, AL162171.1, AL162591.2, AL353708.1, AL353708.3, AL355075.3,
AL355076.2, AL355297.2, AL355482.1, AL356289.1, AL356488.2, AL357033.3, AL357127.1, AL358933.1, AL359182.1, AL359397.1, AL359710.1, AL359881.3, AL359915.1, AL360012.1, AL360181.4, AL360268.1, AL390254.1, AL390294.1, AL442128.2, AL445685.1, AL450344.3, AL450992.1, AL451085.1, AL512288.1, AL512506.1,
AL512625.2, AL590822.1, AL592431.1, AL592494.2, AL606970.1, AL627171.1, AL645941.1, AL662844.4, AL669970.2, AL691482.3, AL928654.2, ALAS1, ALCAM, ALDH16A1, ALDH1A2, ALDH1A3, ALDH3A1, ALDH3A2, ALDH3B1, ALDH5A1, ALDH7A1, ALDOA, ALDOC, ALG1, ALG10,
ALG10B, ALG13, ALG1L1P, ALG1L5P, ALG1L8P, ALG8, ALG9, ALKBH2, ALKBH3, ALKBH3-AS1, ALKBH4, ALKBH7, ALOX12B, ALOX12P2, ALS2, AMACR, AMDHD2, AMH, AMN1, AMN1-AS1, AMOTL1, AMOTL2, AMPD2, ANAPC2, ANAPC4,
ANAPC5, ANG, ANGEL1, ANGPTL2, ANGPTL6, ANK2, ANKDD1B, ANKFY1, ANKRA2, ANKRD10, ANKRD11-AS2, ANKRD13A, ANKRD13C, ANKRD13C-DT, ANKRD17, ANKRD17-DT, ANKRD18B, ANKRD2, ANKRD22, ANKRD27, ANKRD31, ANKRD33B, ANKRD37, ANKRD40, ANKRD44,
ANKRD46, ANKRD54, ANKRD55-AS1, ANKRD6, ANKRD7, ANKS1B, ANKUB1, ANKZF1, ANLN, ANO10, ANO2, ANO3, ANO4, ANO8, ANP32B, ANP32E, ANTKMT, ANTXR2, ANXA1, ANXA11, ANXA2, ANXA2R, ANXA9, AOPEP, AOX1,
AP000347.2, AP000350.5, AP000356.1, AP000781.1, AP001062.2, AP001107.3, AP001107.5, AP001160.2, AP001172.2, AP001178.1, AP001267.4, AP001269.4, AP001271.1, AP001437.1, AP001439.1, AP002478.2, AP003174.1, AP003306.2, AP003774.1, AP004609.1, AP005137.2, AP005432.1, AP006621.4, AP006623.1, AP1AR,
AP1G2, AP2A1, AP2B1, AP2M1, AP2S1, AP3B1, AP3M2, AP3S2, AP4M1, AP5M1, AP5S1, APAF1, APBB2, APBB3, APC2, APCDD1, APH1A, APH1B, APLN, APLP1, APMAP, APOBEC3B, APOBEC3C, APOBEC3D, APOBEC3G,
APOBEC3H, APOE, APOL2, APOLD1, APOO, APP, APP-DT, AQP1, AQP4, AQR, ARAP1, ARAP2, ARAP3, ARB2A, ARC, ARF1, ARF3, ARFGAP3, ARFGEF2, ARFGEF3, ARFIP2, ARFRP1, ARHGAP1, ARHGAP11B-DT, ARHGAP15,
ARHGAP17, ARHGAP21, ARHGAP22, ARHGAP24, ARHGAP26, ARHGAP29-AS1, ARHGAP31-AS1, ARHGAP32, ARHGAP33, ARHGAP4, ARHGAP45, ARHGDIA, ARHGEF1, ARHGEF10, ARHGEF12, ARHGEF16, ARHGEF17, ARHGEF19, ARHGEF2, ARHGEF3, ARHGEF37, ARHGEF40, ARHGEF6, ARID1A, ARID1B,
ARID2, ARID4A, ARID5A, ARID5B, ARIH1, ARK2N, ARL11, ARL14EPL, ARL2, ARL2-SNX15, ARL4A, ARL4D, ARL5B, ARL6, ARL6IP1, ARL6IP5, ARL8B, ARLN, ARMC1, ARMC10, ARMC2, ARMC3, ARMC5, ARMCX6, ARMH1,
ARMH3, ARNT, ARPC2, ARPP19, ARRDC1, ARRDC2, ARRDC3, ARRDC3-AS1, ARRDC4, ARSG, ART5, ARTN, ARVCF, ASAH1, ASAP3, ASB1, ASB16, ASB6, ASCC1, ASCC2, ASF1A, ASF1B, ASH2L, ASIC1, ASNS,
ASPH, ASPHD1, ASPSCR1, ASRGL1, ASS1, ASTN2, ASXL1, ATAD1, ATAD2, ATAD5, ATAT1, ATE1, ATF3, ATF7, ATF7-NPFF, ATF7IP, ATG10, ATG101, ATG16L1, ATG2A, ATG4C, ATG4D, ATG5, ATG7, ATG9A,
ATIC, ATN1, ATOH1, ATOSA, ATOSB, ATP10D, ATP11A, ATP11C, ATP13A1, ATP1A3, ATP23, ATP2A1, ATP2A1-AS1, ATP2A3, ATP2B1, ATP2B4, ATP2C1, ATP5F1A, ATP5F1B, ATP5MC2, ATP5ME, ATP5MF, ATP5MF-PTCD1, ATP5MJ, ATP5MK,
ATP5PO, ATP6V0A1, ATP6V0A2, ATP6V0CP3, ATP6V0D1, ATP6V0D1-DT, ATP6V0E1, ATP6V1A, ATP6V1G2, ATP6V1G2-DDX39B, ATP8A1, ATP8B1-AS1, ATP8B3, ATPAF1, ATR, ATRAID, ATRN, ATXN1, ATXN1L, ATXN2L, ATXN3, ATXN7L1, AURKA, AURKAIP1, AVPI1,
AVPR1B, AVPR1B-DT, AXIN2, AXL, AZIN1, B3GALNT2, B3GALT6, B3GAT3, B3GNT4, B3GNT8, B4GALNT1, B4GALT2, B4GALT3, B4GALT4, B4GALT6, B9D1, BAALC, BABAM2, BACC1, BACH2, BAG2, BAG6, BAHCC1, BAIAP2, BAIAP3,
BAK1, BANF1, BANP, BARHL1, BARHL2, BATF2, BAX, BAZ1A, BAZ2A, BAZ2B, BBC3, BBIP1, BBOF1, BBS1, BBS10, BBS12, BBS4, BBX, BCAN-AS2, BCAR1, BCAR3, BCAT2, BCCIP, BCDIN3D, BCDIN3D-AS1,
BCKDK, BCL2L12, BCL2L13, BCL2L2, BCL2L2-PABPN1, BCL7A, BCL7C, BCOR, BCORL1, BCR, BDH1, BDKRB2, BDNF, BDP1, BECN1, BEGAIN, BEND6, BEST3, BFAR, BFSP1, BHLHE40, BHLHE40-AS1, BHLHE41, BICD1, BICRA,
BICRA-AS2, BIN1, BIN3, BIRC3, BIRC5, BIVM, BLCAP, BLOC1S1, BLOC1S2, BLOC1S5, BLOC1S5-TXNDC5, BLOC1S6, BLVRB, BMAL2, BMF, BMI1, BMP1, BMP8B, BMPR1A, BMPR1B, BMS1P4, BMS1P4-AGAP5, BNC2, BNIP1, BNIP2,
BOLA1, BORCS7, BPGM, BPHL, BPTF, BRAT1, BRCA1, BRCA2, BRD2, BRD3, BRD4, BRD8, BRF1, BRF2, BRI3BP, BRINP2, BRIX1, BRK1, BRMS1L, BROX, BRPF1, BRPF3, BRSK2, BRWD3, BSCL2,
BSDC1, BSG, BSX, BTBD1, BTBD10, BTBD19, BTBD7, BTF3, BTF3L4, BTG1, BTNL12P, BUB1B, BUD31, BX284668.6, BYSL, C10orf143, C10orf53, C10orf88, C10orf95-AS1, C11orf52, C11orf68, C12orf43, C12orf60, C12orf76, C14orf119,
C14orf93, C15orf62, C16orf95-DT, C17orf100, C17orf75, C18orf32, C19orf12, C19orf25, C19orf38, C19orf44, C19orf47, C19orf53, C19orf81, C1GALT1C1L, C1orf105, C1orf159, C1orf174, C1orf185, C1orf216, C1orf232, C1orf35, C1orf52, C1orf56, C1orf74, C1QBP,
C1QL2, C1QL4, C1QTNF6, C1RL, C20orf141, C22orf15, C22orf39, C22orf46P, C2CD2L, C2CD5, C3, C3AR1, C3orf38, C3orf80, C4orf36, C4orf46, C4orf51, C5AR1, C5orf15, C5orf22, C5orf34, C6orf118, C6orf120, C6orf52, C6orf58,
C6orf62, C6orf89, C7orf25, C8G, C8orf48, C9orf43, C9orf72, CA13, CA5B, CAAP1, CAB39L, CABCOCO1, CABIN1, CABP1, CABP1-DT, CACFD1, CACNA1A, CACNA2D4, CACNB1, CACNB3, CACNB4, CACTIN-AS1, CACUL1, CACYBP, CADM1,
CADM4, CADPS2, CAGE1, CALCB, CALCOCO1, CALCOCO2, CALCRL, CALD1, CALHM2, CALM1, CALM2, CALM3, CALR3, CALU, CAMK1, CAMK2B, CAMK2D, CAMK2G, CAMK4, CAMKMT, CAMLG, CAMSAP3, CAMTA1, CAND2, CANX,
CAP1P2, CAPN12, CAPN14, CAPN2, CAPN8, CAPNS1, CAPRIN1, CAPRIN2, CAPS, CAPS2, CAPZA2, CARD8, CARD9, CARHSP1, CARHSP1-DT, CARMIL3, CARNMT1, CARS2, CASC18, CASC2, CASC3, CASD1, CASKIN2, CASP2, CASP7,
CASP8, CASQ1, CAST, CASTOR3P, CATSPER2P1, CATSPERD, CATSPERE, CATSPERG, CAV1, CAV2, CAV2-DT, CBFA2T2, CBLB, CBLL1, CBLN3, CBR1, CBR3, CBR3-AS1, CBX1, CBX3, CBX4, CBX5, CBX7, CC2D1A, CCAR1,
CCAR2, CCBE1, CCDC107, CCDC112, CCDC117, CCDC12, CCDC124, CCDC134, CCDC14, CCDC146, CCDC15, CCDC150, CCDC157, CCDC159, CCDC163, CCDC174, CCDC178, CCDC18, CCDC184, CCDC191, CCDC192, CCDC22, CCDC24, CCDC30, CCDC32,
CCDC33, CCDC34, CCDC39-AS1, CCDC50, CCDC51, CCDC59, CCDC69, CCDC74BP1, CCDC77, CCDC8, CCDC86, CCDC88B, CCDC88C, CCDC88C-DT, CCDC9, CCDC92B, CCDC9B, CCIN, CCK, CCL28, CCL3-AS1, CCM2L, CCNA2, CCNC, CCND2,
CCNDBP1, CCNE1, CCNG1, CCNG2, CCNH, CCNI, CCNJ, CCNJL, CCNL1, CCNL2, CCNO, CCNO-DT, CCNT1, CCNYL1, CCPG1, CCSAP, CCSER2, CCT3, CCT5, CCT6A, CCT6B, CCT8, CD101-AS1, CD276, CD2AP,
CD300LG, CD320, CD37, CD53, CD55, CD58, CD59, CD63, CD63-AS1, CD68, CD70, CD99, CDC14A, CDC16, CDC23, CDC25A, CDC37, CDC40, CDC42BPA, CDC42EP1, CDC42EP3, CDC42EP4, CDC42SE1, CDC45, CDC6,
CDC73, CDCA2, CDCA3, CDCA5, CDCA8, CDCP2, CDH23, CDIP1, CDIPT, CDIPTOSP, CDK11A, CDK11B, CDK12, CDK16, CDK18, CDK2, CDK2AP1, CDK4, CDK5, CDK5R2, CDK5RAP1, CDK5RAP2, CDK5RAP3, CDK7, CDK8,
CDKL1, CDKL2, CDKL3, CDKL5, CDKN1A, CDKN2C, CDKN2D, CDRT8, CDS1, CDS2, CEBPA, CEBPA-DT, CEBPG, CECR2, CECR3, CEL, CELF2, CELF3, CELF6, CEMIP2, CENATAC, CENPA, CENPE, CENPF, CENPH,
CENPK, CENPM, CENPO, CENPQ, CENPS, CENPS-CORT, CENPU, CENPW, CEP104, CEP112, CEP120, CEP126, CEP128, CEP15, CEP164P1, CEP170, CEP20, CEP250, CEP290, CEP295, CEP295NL, CEP350, CEP44, CEP57, CEP57L1,
CEP70, CEP76, CEP83, CEP83-DT, CEP85, CEP85L, CEP89, CEPT1, CERS5, CES3, CFAP144, CFAP161, CFAP20, CFAP206, CFAP20DC, CFAP251, CFAP276, CFAP298, CFAP298-TCP10L, CFAP300, CFAP410, CFAP418, CFAP52, CFAP61, CFAP68,
CFAP74, CFAP96, CFL1, CFL2, CFLAR, CFTR-AS2, CGGBP1, CH25H, CHAC2, CHAMP1, CHCHD10, CHCHD4, CHCHD6, CHCT1, CHD2, CHD3, CHD7, CHD8, CHDH, CHEK2, CHFR, CHGB, CHIC2, CHID1, CHILL1,
CHIT1, CHLSN, CHML, CHMP4A, CHMP4B, CHMP6, CHN1, CHN2, CHPT1, CHRM1, CHRNE, CHST11, CHST14, CHST8, CHUK, CIAO1, CIAO2A, CIAO3, CIART, CIB1, CIB2, CIDEB, CIDECP1, CILK1, CILP,
CIMAP1C, CIMAP3, CINP, CIP2A, CIRBP, CISD1, CISD2, CIT, CITED2, CKAP5, CLASP1, CLASP2, CLCN3, CLCN6, CLCN7, CLDN14-AS1, CLDN23, CLDN3, CLDN4, CLDN7, CLDND1, CLDND1-AS1, CLEC2D, CLEC3A, CLIP1,
CLIP2, CLK1, CLK2, CLK3, CLMN, CLMP, CLN3, CLN8, CLN8-AS1, CLNK, CLNS1A, CLOCK, CLPB, CLPP, CLPTM1, CLSPN, CLSTN1, CLSTN2, CLSTN3, CLTB, CLUH, CLUL1, CMTM2, CMTM3, CMTR1,
CNBD2, CNGA1, CNIH4, CNN3, CNNM2, CNNM3, CNOT11, CNOT12, CNOT9, CNP, CNPY2, CNTD1, CNTLN, CNTNAP2, CNTRL, CNTROB, COA1, COA3, COA6, COA6-AS1, COASY, COG1, COG2, COG3, COIL,
COL13A1, COL19A1, COL20A1, COL24A1, COL2A1, COL4A3, COL4A4, COL4A6, COL7A1, COLGALT1, COMMD1, COMMD2, COMMD3, COMMD4, COMMD6, COMMD9, COMT, COMTD1, COP1, COPB1, COPRS, COPS2, COPS4, COPS7A, COPS7B,
COPS8, COPS8-DT, COPS9, COPZ1, COQ10A, COQ10B, COQ2, COQ4, COQ5, COQ7, COQ7-DT, COQ8A, COQ8B, CORO2A, CORO6, CORO7, COTL1, COX14, COX15, COX16, COX20, COX5A, COX6A1, COX6B1, COX7A2,
COX7A2L, COX7B, COX7C, COX8C, COXFA4L2, CP, CPA4, CPD, CPE, CPEB1, CPEB2, CPEB2-DT, CPEB3, CPEB4, CPLANE1, CPLANE2, CPLX2, CPNE1, CPNE2, CPNE7, CPNE8, CPOX, CPSF1, CPSF2, CPSF4,
CPSF6, CPT2, CPVL, CRACD, CRAMP1, CRAT, CRBN, CREB3L2, CREB3L2-AS1, CREB5, CREBBP, CREG1, CRELD1, CREM, CRISPLD2, CRK, CRKL, CRLF3, CRLS1, CRNKL1, CROCC2, CRTAP, CRTC2, CRY2, CRYBG1,
CRYBG2, CRYBG3, CRYZ, CSAD, CSDE1, CSE1L, CSE1L-DT, CSGALNACT1-AS1, CSK, CSNK1A1, CSNK1A1L, CSNK1D, CSNK1G1, CSNK1G2, CSNK2B, CSPG4, CSRNP2, CSTBP1, CSTF1, CSTF3, CSTF3-DT, CSTPP1, CT62, CT75, CTBP2,
CTCF, CTDSP1, CTH, CTNNA1, CTNNB1, CTNNBIP1, CTNNBL1, CTR9, CTSA, CTSB, CTTN, CUEDC1, CUEDC2, CUL2, CUL3, CUL4A, CUL7, CUL9, CUTA, CUTC, CUX1, CWC25, CWC27, CXCL16, CXorf58,
CYB561D1, CYB5A, CYB5D1, CYB5D2, CYB5R1, CYB5R3, CYCS, CYFIP2, CYP19A1, CYP1A1, CYP1B1, CYP27A1, CYP2E1, CYP2R1, CYP39A1, CYP3A5, CYP46A1, CYREN, CYTH1, CYTH2, CZIB, CZIB-DT, DAAM1, DAB1, DAB2IP,
DACT1, DAD1, DAGLB, DALRD3, DANCR, DAP-DT, DAPK2, DAPP1, DAXX, DAZAP1, DAZAP2, DBF4, DBN1, DBNDD1, DBNDD2, DBNL, DBP, DBR1, DCAF11, DCAF13, DCAF5, DCAF7, DCAF8, DCAKD, DCBLD2,
DCDC2, DCHS2, DCK, DCP1A, DCPH1, DCTN1, DCTN4, DCTN6, DCTN6-DT, DCTPP1, DCUN1D3, DCUN1D5, DDAH1, DDB2, DDHD2, DDIAS, DDIT4, DDIT4-AS1, DDOST, DDR1, DDRGK1, DDX1, DDX11, DDX11-AS1, DDX11L10,
DDX11L5, DDX17, DDX18, DDX24, DDX27, DDX39A, DDX39B, DDX39B-AS1, DDX41, DDX46, DDX47, DDX50, DDX51, DDX52, DDX54, DDX56, DDX59, DDX60L, DECR2, DEDD, DEDD2, DEGS1, DELE1, DENND1B, DENND2A,
DENND2B, DENND4A, DENND4B, DENND4C, DENND5B-AS1, DEPDC1, DEPDC1B, DEPTOR, DERL3, DET1, DFFB, DGAT1, DGCR6L, DGCR8, DGKA, DGKZ, DGLUCY, DHDDS, DHFR2, DHPS, DHRS13, DHRS3, DHRS4, DHRS4-AS1, DHRS4L1,
DHRS7, DHRS7B, DHTKD1, DHX29, DHX30, DHX33, DHX35, DHX36, DHX37, DHX38, DHX40, DHX58, DHX9, DIAPH1, DIMT1, DIO3, DIO3OS, DIP2C, DIRAS2, DIRC3, DISP1, DKC1, DKKL1, DLC1, DLD,
DLEU1-AS1, DLG1, DLG3, DLG4, DLG5, DLGAP1-AS6, DLL3, DLX4, DMAC2, DMAC2L, DMAP1, DMKN, DMPK, DMRTA1, DMRTA2, DMTF1, DMTF1-AS1, DMXL1, DNAAF19, DNAAF3, DNAAF9, DNAH11, DNAH12, DNAH14, DNAH2,
DNAH6, DNAI1, DNAI7, DNAJB1, DNAJB12, DNAJB2, DNAJB4, DNAJB6, DNAJC10, DNAJC11, DNAJC12, DNAJC18, DNAJC2, DNAJC25, DNAJC25-GNG10, DNAJC27, DNAJC27-AS1, DNAJC28, DNAJC5B, DNAJC6, DNAJC8, DNASE1, DNASE1L1, DNASE2, DNHD1,
DNLZ, DNM1L, DNM2, DNM3, DNMBP, DNMBP-AS1, DNMT1, DNMT3A, DNPEP, DNPEP-AS1, DNPH1, DOC2A, DOCK4, DOCK6, DOCK7, DOCK7-DT, DOLK, DPAGT1, DPCD, DPH5, DPH5-DT, DPH7, DPM1, DPM2, DPP3,
DPP8, DPP9, DPY19L3, DPY19L3-DT, DPY19L4, DPY30, DPYSL3, DQX1, DR1, DRAM1, DRAM2, DRAP1, DRC8, DRD2, DRG1, DRG2, DROSHA, DSCC1, DSE, DSG2, DSP, DST, DSTN, DSTYK, DTD1,
DTL, DTNA, DTNB, DTWD1, DUBR, DUS1L, DUS3L, DUSP1, DUSP11, DUSP12, DUSP14, DUSP18, DUSP19, DUSP3, DUSP6, DUSP8, DYM, DYNC1I1, DYNC1I2, DYNC2H1, DYNC2I2, DYNLL1, DYNLL2-DT, DYNLT2, DYNLT2B,
DYNLT4, DYRK1A, DYRK1B, DYRK2, DYRK4, DZIP1L, DZIP3, E2F6, E2F7, E2F8, E4F1, EARS2, EBF4, EBPL, ECD, ECE1, ECH1, ECHDC2, ECI1, ECPAS, ECSIT, EDARADD, EDC4, EDEM1, EDEM2,
EDNRA, EDRF1-DT, EEA1, EED, EEF1A1, EEF1A2, EEF1D, EEF1E1, EEF2K, EEFSEC, EEIG1, EEPD1, EFCAB10, EFCAB14, EFCAB14-AS1, EFCAB5, EFCAB7, EFEMP2, EFHB, EFHC1, EFHD2, EFNA1, EFNA3, EFNA4, EFNA4-EFNA3,
EFNB3, EFTUD2, EGLN2, EGR3, EHBP1, EHBP1L1, EHD1, EHD3, EHHADH, EHMT2, EID1, EID2B, EIF1, EIF1AD, EIF1AX, EIF2AK4, EIF2B1, EIF2B2, EIF2B3, EIF2B4, EIF2B5, EIF2D, EIF3B, EIF3D, EIF3F,
EIF3G, EIF3H, EIF3J, EIF3J-DT, EIF3K, EIF4B, EIF4E, EIF4E1B, EIF4E2, EIF4ENIF1, EIF4G1, EIF4H, EIF5, EIF5A2, ELAC1, ELANE, ELAPOR1, ELAVL1, ELF1, ELF2, ELF3, ELK1, ELK3, ELL, ELL2,
ELL3, ELMOD2, ELMOD3, ELN-AS1, ELOVL2, ELOVL2-AS1, ELP1, ELP3, ELP6, ELSPBP1, EMC1-AS1, EMC3, EMC4, EMC9, EMD, EME2, EMG1, EMG1-1, EML1, EML2, EML2-AS1, EML5, EML6, EMP1, EMP3,
EMX2, EMX2OS, EN2, EN2-DT, ENAH, ENDOD1, ENDOG, ENGASE, ENKUR, ENO1, ENPP3, ENPP4, ENSG00000004866, ENSG00000100101, ENSG00000111780, ENSG00000111850, ENSG00000115239, ENSG00000120341, ENSG00000120709, ENSG00000124224, ENSG00000124593, ENSG00000130703, ENSG00000139323, ENSG00000140650, ENSG00000144455,
ENSG00000144785, ENSG00000145075, ENSG00000145391, ENSG00000151067, ENSG00000151327, ENSG00000152926, ENSG00000154874, ENSG00000156273, ENSG00000158169, ENSG00000159216, ENSG00000164393, ENSG00000166272, ENSG00000168852, ENSG00000171714, ENSG00000174840, ENSG00000176124, ENSG00000177337, ENSG00000178636, ENSG00000181097, ENSG00000181222, ENSG00000186448, ENSG00000188002, ENSG00000188223, ENSG00000196096, ENSG00000196295,
ENSG00000196826, ENSG00000197536, ENSG00000197943, ENSG00000198106, ENSG00000198211, ENSG00000203441, ENSG00000203761, ENSG00000203804, ENSG00000204060, ENSG00000204709, ENSG00000205794, ENSG00000206090, ENSG00000206120, ENSG00000206417, ENSG00000213026, ENSG00000213160, ENSG00000213204, ENSG00000213297, ENSG00000213569, ENSG00000213761, ENSG00000213904, ENSG00000214369, ENSG00000214439, ENSG00000214646, ENSG00000214999,
ENSG00000215154, ENSG00000215156, ENSG00000215158, ENSG00000215464, ENSG00000215482, ENSG00000215486, ENSG00000215878, ENSG00000215905, ENSG00000217746, ENSG00000217801, ENSG00000218180, ENSG00000218749, ENSG00000219993, ENSG00000223508, ENSG00000223546, ENSG00000223635, ENSG00000223734, ENSG00000223745, ENSG00000223774, ENSG00000224032, ENSG00000224082, ENSG00000224086, ENSG00000224093, ENSG00000224311, ENSG00000224312,
ENSG00000224358, ENSG00000224505, ENSG00000224579, ENSG00000224614, ENSG00000224647, ENSG00000224786, ENSG00000224897, ENSG00000224988, ENSG00000225138, ENSG00000225506, ENSG00000225511, ENSG00000225585, ENSG00000225728, ENSG00000225760, ENSG00000225850, ENSG00000225938, ENSG00000225969, ENSG00000225975, ENSG00000225979, ENSG00000226133, ENSG00000226239, ENSG00000226314, ENSG00000226355, ENSG00000226419, ENSG00000226435,
ENSG00000226819, ENSG00000226864, ENSG00000227036, ENSG00000227195, ENSG00000227198, ENSG00000227492, ENSG00000227540, ENSG00000227702, ENSG00000227775, ENSG00000227813, ENSG00000227946, ENSG00000228044, ENSG00000228111, ENSG00000228144, ENSG00000228175, ENSG00000228242, ENSG00000228265, ENSG00000228292, ENSG00000228293, ENSG00000228323, ENSG00000228432, ENSG00000228548, ENSG00000228624, ENSG00000228667, ENSG00000228780,
ENSG00000228782, ENSG00000228839, ENSG00000228917, ENSG00000229204, ENSG00000229291, ENSG00000229400, ENSG00000229609, ENSG00000229666, ENSG00000229754, ENSG00000229922, ENSG00000229931, ENSG00000230021, ENSG00000230185, ENSG00000230216, ENSG00000230310, ENSG00000230385, ENSG00000230555, ENSG00000230570, ENSG00000230658, ENSG00000230710, ENSG00000230821, ENSG00000231169, ENSG00000231170, ENSG00000231292, ENSG00000231304,
ENSG00000231529, ENSG00000231699, ENSG00000231770, ENSG00000231840, ENSG00000231856, ENSG00000232022, ENSG00000232065, ENSG00000232445, ENSG00000232528, ENSG00000232725, ENSG00000232756, ENSG00000232879, ENSG00000232912, ENSG00000232920, ENSG00000233396, ENSG00000233509, ENSG00000233528, ENSG00000233531, ENSG00000233723, ENSG00000233806, ENSG00000233825, ENSG00000233836, ENSG00000233858, ENSG00000234062, ENSG00000234193,
ENSG00000234476, ENSG00000234509, ENSG00000234678, ENSG00000234685, ENSG00000234695, ENSG00000234775, ENSG00000234789, ENSG00000234872, ENSG00000235035, ENSG00000235084, ENSG00000235121, ENSG00000235151, ENSG00000235280, ENSG00000235354, ENSG00000235408, ENSG00000235494, ENSG00000235501, ENSG00000235513, ENSG00000235790, ENSG00000235910, ENSG00000235911, ENSG00000235944, ENSG00000236021, ENSG00000236056, ENSG00000236200,
ENSG00000236514, ENSG00000236527, ENSG00000236617, ENSG00000236648, ENSG00000236677, ENSG00000236894, ENSG00000237234, ENSG00000237268, ENSG00000237276, ENSG00000237301, ENSG00000237601, ENSG00000237646, ENSG00000237863, ENSG00000237892, ENSG00000237945, ENSG00000237980, ENSG00000238045, ENSG00000238164, ENSG00000238166, ENSG00000238266, ENSG00000238287, ENSG00000238290, ENSG00000239332, ENSG00000239899, ENSG00000239969,
ENSG00000240429, ENSG00000240875, ENSG00000241690, ENSG00000242162, ENSG00000242759, ENSG00000243024, ENSG00000243501, ENSG00000244560, ENSG00000244619, ENSG00000244627, ENSG00000245281, ENSG00000245468, ENSG00000245526, ENSG00000245552, ENSG00000245750, ENSG00000245904, ENSG00000246250, ENSG00000246263, ENSG00000246560, ENSG00000247199, ENSG00000248121, ENSG00000248227, ENSG00000248275, ENSG00000248585, ENSG00000248993,
ENSG00000249069, ENSG00000249085, ENSG00000249293, ENSG00000249590, ENSG00000249601, ENSG00000249673, ENSG00000249740, ENSG00000249743, ENSG00000249898, ENSG00000249967, ENSG00000250061, ENSG00000250159, ENSG00000250264, ENSG00000250299, ENSG00000250343, ENSG00000250362, ENSG00000250519, ENSG00000250600, ENSG00000250622, ENSG00000250634, ENSG00000250749, ENSG00000250762, ENSG00000250770, ENSG00000250815, ENSG00000250900,
ENSG00000250914, ENSG00000250938, ENSG00000251003, ENSG00000251131, ENSG00000251151, ENSG00000251405, ENSG00000251521, ENSG00000251537, ENSG00000252211, ENSG00000253125, ENSG00000253227, ENSG00000253273, ENSG00000253290, ENSG00000253320, ENSG00000253395, ENSG00000253477, ENSG00000253552, ENSG00000253633, ENSG00000253669, ENSG00000253688, ENSG00000253852, ENSG00000254427, ENSG00000254483, ENSG00000254553, ENSG00000254692,
ENSG00000254732, ENSG00000254929, ENSG00000255050, ENSG00000255104, ENSG00000255121, ENSG00000255159, ENSG00000255198, ENSG00000255339, ENSG00000255508, ENSG00000255513, ENSG00000255517, ENSG00000255669, ENSG00000256030, ENSG00000256155, ENSG00000256164, ENSG00000256206, ENSG00000256377, ENSG00000256825, ENSG00000256837, ENSG00000256861, ENSG00000256950, ENSG00000256966, ENSG00000257065, ENSG00000257129, ENSG00000257135

Factor: ZNF554 (zinc finger protein 554)
